Organism: Homo sapiens
Source: Gene Ontology annotations
Aspect: biological process
Evidence codes: IBA biological aspect of ancestor; IEA electronic annotation; IMP mutant phenotype; ISS sequence or structural similarity

Genes annotated directly (7):
- ADA (adenosine deaminase): involved in, IBA
- ADRB1 (adrenoceptor beta 1): involved in, IMP PMID:25083013; IEA
- CSF2 (colony stimulating factor 2): involved in, IEA
- FXR1 (FMR1 autosomal homolog 1): involved in, ISS; IEA
- NMU (neuromedin U): involved in, IEA
- PER3 (period circadian regulator 3): involved in, IMP PMID:17346965; IMP PMID:19716732; IMP PMID:24439663; IMP PMID:24577121; 2 more
- PTGDS (prostaglandin D2 synthase): involved in, ISS; IEA

Further genes annotated to more specific terms (13):
ADORA1, ADORA2A, CARTPT, CHRNB2, CRH, DRD2, GHRH, GHRHR, GHRL, KCNA2, MTNR1B, PARP1, PTGER1

GO term: regulation of circadian sleep/wake cycle, sleep
Any process that modulates the frequency, rate or extent of sleep; a readily reversible state of reduced awareness and metabolic activity that occurs periodically in many animals.
Identifier: GO:0045187
Synonyms: regulation of sleep
Parent terms: is a regulation of circadian sleep/wake cycle
Regulates: regulates circadian sleep/wake cycle, sleep
Child terms with annotated genes: regulation of circadian sleep/wake cycle, REM sleep (5); negative regulation of circadian sleep/wake cycle, sleep (5); regulation of circadian sleep/wake cycle, non-REM sleep (8); positive regulation of circadian sleep/wake cycle, sleep (5)
